Transcription factor: TBX19 (T-box transcription factor 19)
Species: Homo sapiens
Database: ChEA3 tissue library, pancreas
Content: genes co-expressed with the factor in samples of this tissue

Co-expressed genes (300):
RANP8, MRPL53P1, RPSAP6, RPL23AP91, RPS15AP6, HMGB1P16, RPS26P13, RPL13AP23, RP1-121G13.3, RPL17P1, RP11-478C1.8, RP11-532F6.2, RP11-626K17.5, RP11-684B2.3, RP11-11M20.2, RP11-320P11.1, NECAP1P2, AC090804.1, SEPTIN4, AL049758.2, RP1-95L4.3, RP11-479O9.3, RP11-147L13.7, PHB1P1, CCNJP2,
RPL7L1P9, RP11-278C7.1, CCL3L3, RPL12P11, RP11-757C15.4, RP11-115C21.4, XXBAC-B562F10.11, RP1-8B22.2, TAF13P2, TRGVB, OSTCP6, PHB1P7, RP11-14I17.1, CTC-523E23.10, RP11-79L9.2, C16orf46, CBY3, VN1R107P, PDHA1P1, PRR13P3, LARP7P2, RP11-972P1.8, RBMS2P1, RP11-360D2.2, RP11-534P19.1,
RP11-208G20.3, CH17-38B12.4, CTD-2272G21.3, RP11-93M12.1, RP11-5P18.3, RP1-90J20.14, RP11-3J11.1, RP11-337C18.4, CTD-2319I12.3, RP11-312B18.1, RP5-1068H6.1, RP11-812D23.1, PUDPP3, CTD-2552B11.3, KRTAP23-1, RARRES2P8, RP11-556O9.3, KRTAP13-1, OR13D1, OR6C76, RP5-988G15.1, SALL4P5, AC245015.1, RP11-480N24.4, MCCD1P2,
ENPP7P5, TXNDC8, RP3-323K23.3, ZNF962P, EIF4E2P2, CLDN22, MTND1P16, MIX23P1, RP4-675G8.3, RP3-399J4.2, CTB-113I20.1, DDX4, SEPTIN7P6, OR5BE1P, EEF1B2P1, RP1-85D24.3, FOXI1, AC004754.3, CHRNB3, FMR1NB, VPS26BP1, CTC-429C10.7, MMP20, GARIN6, RP11-586E1.1,
CLCP2, NRIP2, MTND6P6, RP11-401N16.2, EDDM3A, AC015922.7, RP5-1059H15.1, AC087392.1, AC104650.1, MAGEB18, CDC42P4, RP11-163O19.16, SPAG11B, KCTD9P1, RP11-739N20.3, HSD17B7P1, RPL7L1P1, AL138706.1, RP11-467J12.2, AC020983.5, SUCLA2P3, KB-1517D11.2, CTD-2126E3.5, CUL4AP1, RP11-357G3.2,
IGKV1-12, RP11-517B11.6, PES1P2, PFN1P8, TSHB, RPL39P38, CTB-16J4.1, HMGB1P17, OR6K1P, TSSK1B, AC018463.4, RP11-172F4.2, PKD2L1, GRIK1, KRT18P26, MTCO1P35, RP11-727F15.14, OR6M1, RP11-549B18.3, RP11-290D2.5, CTD-3193K9.1, RP11-471L13.3, MTND5P16, RP3-393P12.1, XTBD1P1,
CTBP2P8, ZNF565, RP11-223J15.2, RP11-29B11.5, CTD-2525I3.8, AC144568.4, RPL7AP26, TRIM51, ARSF, DNAAF6, TPT1P5, CASKP1, RP11-79C6.1, HMGN2P11, TRIM53BP, DPY19L2P4, PHB1P20, PPIAP16, RP11-757G14.3, RP1-313L4.4, MANSC4, RP11-142L1.3, RP11-156P1.2, RP11-544A12.5, OR52I2,
LRRN3, TOB2P1, RP11-460N20.4, SRP68P3, GS1-124K5.10, AL022344.2, DPRXP5, AC068522.4, MIX23P3, HMSD, CD83, AC079807.3, KRTAP13-2, HARBI1, AC067945.3, RP11-40C6.2, RP11-478C6.2, CXCL8, SMCO3, KCTD9P4, SULT6B1, SLC9C2, CNPY1, UOX, CIMAP1C,
FTH1P21, CLEC19A, RPL23AP72, SRP72P2, RP11-697E2.12, RP11-493G17.4, GEMIN8P4, MEIOSIN, ZNF833P, RP13-401N8.3, CCR7, AC022153.1, RP11-641C17.2, S100G, CYP4F23P, RPL21P121, PSMA2P3, CD300C, MYOT, RP11-287D1.3, METAP1D, USP26, DNASE2B, KARS1P3, RP11-179H18.5,
RP11-254B13.4, ATP5MFP1, RPL30P11, ALDH7A1P1, AC069063.1, FNDC9, OR7A5, FABP2, GABRQ, PIP5KL1, LURAP1, AC090945.1, AC006539.6, JHY, RPL10AP1, RPL29P3, RP5-1056L3.3, C5orf58, HSFY3P, SPATS1, RP11-166O4.4, RPL14P3, TEX14, GFRAL, XX-CR54.1,
EIF1P6, MPP3, RP11-141C7.2, BIN3, VDAC3P1, RPL3P6, RP11-462D18.2, TAF3, MRPS15P1, HMGB3P6, RP11-291L19.1, ZNF396, MSANTD2, HIGD1AP12, NPL, RP5-878I13.1, TTLL8, MCCD1, RP11-574M7.1, LRRC70, RP5-867C24.1, AC074141.1, IDSP1, CLLU1, RP11-369J21.13,
WBP2P1, RP11-744K17.8, DNAJB1, ANO7L1, TCP10L, AC074338.4, HAVCR2, ACOXL, SETP6, AC016582.2, PHB1P12, RPS3AP50, RP1-128M12.3, ENPP7P8, CES4A, HSD17B7P2, ZNF133, CICP12, RP1-130G2.1, AC005740.4, GDI2P2, SBK2, CFAP141, IGKV1D-17, AC005752.10
